# choline metabolic process (GO:0019695)

Organism: Homo sapiens
Source: miEAA, GO Annotations indirect mature

microRNAs (34):
hsa-miR-1251-3p, hsa-miR-3944-5p, hsa-miR-3152-5p, hsa-miR-513a-3p, hsa-miR-5000-3p, hsa-miR-8068, hsa-miR-3606-3p, hsa-miR-3622b-5p, hsa-miR-6836-3p, hsa-miR-6077, hsa-miR-4282, hsa-miR-657, hsa-miR-298, hsa-miR-506-5p, hsa-miR-4774-3p, hsa-miR-1283, hsa-miR-3665, hsa-miR-518e-3p, hsa-miR-6512-5p, hsa-miR-7-5p, hsa-miR-143-5p, hsa-miR-513c-3p, hsa-miR-5087, hsa-miR-335-5p, hsa-miR-4748,
hsa-miR-4714-3p, hsa-miR-4436a, hsa-miR-6781-3p, hsa-miR-2682-3p, hsa-miR-4666a-5p, hsa-miR-26b-5p, hsa-miR-132-3p, hsa-miR-4464, hsa-miR-148b-3p
